SSTR5 (Homo sapiens): relations recorded in curated interaction databases

SSTR5 interacts with ADCY10 (HPRD) [PMID 9694905]; ARMC6 (BioGRID) [PMID 33961781]; CNR1 (BioGRID) [PMID 27984180]; CORT (BioGRID/HPRD) [PMID 9125122, 9205124]; DRD2 (HPRD) [PMID 10753124]; GOPC (BioGRID/HPRD) [PMID 16012170, 16263117]; PDZK1 (HPRD) [PMID 16012170]; PEX5 (HPRD) [PMID 16012170]; SST (HPRD) [PMID 7908405]; SSTR1 (IntAct/HPRD) [PMID 10713101, 15247250]; SSTR2 (IntAct) [PMID 18653781]; SSTR4 (IntAct) [PMID 19426801].
SSTR5 is in a complex with PDZK1 (CORUM) [PMID 22528496]; PLCB3 (CORUM) [PMID 22528496].